Relations of Homo sapiens ALKBH2 in curated interaction databases, through Pathway Commons

ALKBH2 interacts with AARSD1 (IntAct/BioGRID) [PMID 28514442, 33961781]; ARL3 (IntAct/BioGRID) [PMID 27173435]; DHX16 (BioGRID) [PMID 26344197]; FERMT3 (IntAct/BioGRID) [PMID 26496610]; FTL (BioGRID) [PMID 33961781]; GOLGA2 (IntAct/BioGRID) [PMID 32296183]; GTF2B (BioGRID) [PMID 26344197]; LCN1 (BioGRID) [PMID 33961781]; LCN15 (IntAct/BioGRID) [PMID 26186194, 28514442, 33961781]; MYC (BioGRID) [PMID 35013218]; ODAD3 (IntAct/BioGRID) [PMID 28514442, 33961781]; OTUD4 (BioGRID) [PMID 25944111]; PIPSL (BioGRID) [PMID 33961781]; PTGES3L-AARSD1 (IntAct/BioGRID) [PMID 28514442, 33961781]; SLX4 (IntAct) [PMID 19596235]; SMAD3 (BioGRID) [PMID 35831314]; SYNJ1 (IntAct/BioGRID) [PMID 28514442, 33961781]; ZRANB1 (BioGRID) [PMID 35944360].